Gene set: protein localization to basolateral plasma membrane (GO:1903361)
Species: Caenorhabditis elegans
Database: WormEnrichr library Coexpression Predicted GO Biological Process 2018
Set type: genes predicted for the term from their co-expression with genes already linked to it

Genes (178):
ace-2 acly-1 acy-3 agef-1 ama-1 apa-2 B0198.3 bar-1 blmp-1 cand-1 cbp-1 cfi-1 chc-1 che-3 cmtr-1 cnt-1 cogc-1 col-99 copa-1 copb-1 copb-2 cpna-1 cst-2 daf-2 daf-8
deb-1 dep-1 dgk-1 dhhc-8 dig-1 dys-1 ears-1 eat-17 eat-6 eef-1A.2 egl-10 egl-19 egl-2 egl-4 egl-8 elo-3 emb-9 epg-3 epg-5 epi-1 eps-8 F55F10.1 gap-1 gap-3 gbf-1
gck-3 gck-4 gcn-1 gcy-28 gon-1 gon-2 grh-1 grk-2 hda-4 hecd-1 hgap-2 him-4 hpo-11 jac-1 jph-1 K02F3.2 kcc-1 kcc-2 klf-1 lam-2 let-2 let-765 let-805 lin-14 lin-59
lpd-3 lrk-1 lrp-1 lrp-2 marc-6 mbl-1 mca-3 mrck-1 mrp-1 ncr-1 nep-2 nhl-2 nhx-8 nid-1 nkb-1 nsun-2 nuo-5 nxf-1 pad-1 par-1 pat-2 pde-6 pezo-1 pha-1 phkb-1
pifk-1A plc-1 plx-1 plx-2 pod-2 pph-5 pry-1 ptp-3 rabx-5 rbc-1 rde-12 rig-6 rle-1 rme-8 rpm-1 sec-23 sel-2 set-16 set-27 sfa-1 shn-1 slo-1 sma-9 smp-2 snf-6
spc-1 spl-3 sptf-3 sqd-1 sqv-6 src-1 srpa-72 ssl-1 syg-1 T04B8.5 tax-6 tbc-14 tbc-17 ten-1 tftc-1 tln-1 top-3B tsg-101 ttc-7 tub-2 twk-39 unc-11 unc-116 unc-13 unc-16
unc-33 unc-34 unc-44 unc-52 unc-53 unc-63 unc-68 unc-70 unc-73 unc-82 uso-1 vab-10 vab-19 vps-11 vps-13D vps-50 wars-1 wve-1 xpd-1 xrn-1 Y41D4A.4 Y54E2A.4 Y56A3A.2 Y59C2A.2 Y92H12BL.1
zfh-2 zoo-1 zyg-8
